CLDN7
Homo sapiens, Harmonizome dataset Pathway Commons Protein-Protein Interactions

claudin 7. This gene encodes a member of the claudin family. Claudins are integral membrane proteins and components of tight junction strands. Tight junction strands serve as a physical barrier to prevent solutes and water from passing freely through the paracellular space between epithelial or endothelial cell sheets, and also play critical roles in maintaining cell polarity and signal transductions. Differential expression of this gene has been observed in different types of malignancies, including breast cancer, ovarian cancer, hepatocellular carcinomas, urinary tumors, prostate cancer, lung cancer, head and neck cancers, thyroid carcinomas, etc.. Alternatively spliced transcript variants encoding different isoforms have been found.[provided by RefSeq, May 2010] (NCBI Entrez Gene Database, 1366)

Link: http://www.ncbi.nlm.nih.gov/gene/1366
Set type: interacting protein
Association: protein-protein associations from low-throughput or high-throughput protein-protein interaction data
Measurement: association by data aggregation

Genes (10):
UBC, EPCAM, TJP1, PRKCA, WNK4, RHOXF2, TACSTD2, HGD, LNX1, CLDN1
